Organism: Sus scrofa
Source: Gene Ontology annotations
Aspect: biological process
Evidence codes: IBA biological aspect of ancestor

Genes annotated directly (3):
- AVP (vasopressin): involved in, IBA
- ACE (angiotensin I converting enzyme): involved in, IBA
- LOC100515049: involved in, IBA

GO term: positive regulation of systemic arterial blood pressure
The process that increases the force with which blood travels through the systemic arterial circulatory system.
Identifier: GO:0003084
Parent terms: is a positive regulation of blood pressure; part of regulation of systemic arterial blood pressure
